Disorder of macula of retina
Homo sapiens, Enrichr library DisGeNET

Set type: genes associated with a disease
Resource: https://www.disgenet.org

Genes (38):
- ZFYVE26 (zinc finger FYVE-type containing 26)
- CNGB3 (cyclic nucleotide gated channel subunit beta 3)
- VSX1 (visual system homeobox 1)
- BCO1 (beta-carotene oxygenase 1)
- CYP2U1 (cytochrome P450 family 2 subfamily U member 1)
- CX3CR1 (C-X3-C motif chemokine receptor 1)
- USH2A (usherin)
- FADS2 (fatty acid desaturase 2)
- PLXNA2 (plexin A2)
- GSTP1 (glutathione S-transferase pi 1)
- RDH5 (retinol dehydrogenase 5)
- EFEMP1 (EGF-like fibulin extracellular matrix protein 1)
- CCR2 (C-C motif chemokine receptor 2)
- LIPC (lipase C, hepatic type)
- CRB1 (crumbs cell polarity complex component 1)
- CTNNA1 (catenin alpha 1)
- AIPL1 (AIP like 1 HSP90 co-chaperone)
- BEST1 (bestrophin 1)
- ELOVL4 (ELOVL fatty acid elongase 4)
- BBS1 (Bardet-Biedl syndrome 1)
- CERKL (CERK like autophagy regulator)
- ABCG5 (ATP binding cassette subfamily G member 5)
- MFSD8 (major facilitator superfamily domain containing 8)
- NR2E3 (nuclear receptor subfamily 2 group E member 3)
- CFH (complement factor H)
- ALDH3A2 (aldehyde dehydrogenase 3 family member A2)
- PRPH2 (peripherin 2)
- PROM1 (prominin 1)
- ABCA4 (ATP binding cassette subfamily A member 4)
- FBN2 (fibrillin 2)
- RPE65 (retinoid isomerohydrolase RPE65)
- ATXN7 (ataxin 7)
- TIMP3 (TIMP metallopeptidase inhibitor 3)
- GUCA1A (guanylate cyclase activator 1A)
- PAX2 (paired box 2)
- MCDR3 (macular dystrophy, retinal 3)
- TST (thiosulfate sulfurtransferase)
- DRAM2 (DNA damage regulated autophagy modulator 2)
